Organism: Danio rerio
Source: Alliance of Genome Resources curated wild-type expression
Aspect: zebrafish anatomy

Genes expressed here (5):
- aox5 (aldehyde oxidase 5): (Pharyngula:Prim-5, RNA in situ) PMID:35325106; (Pharyngula:Prim-5, RNA in situ) PMID:22589745; 4 more
- xdh (xanthine dehydrogenase): (Pharyngula:Prim-5, RNA in situ) PMID:33268356; (Pharyngula:Prim-5, RNA in situ) PMID:21596016
- slc2a15b (solute carrier family 2 member 15b): (Pharyngula:Prim-5, RNA in situ) PMID:34397384
- gch2 (GTP cyclohydrolase 2): (Pharyngula:Prim-5, RNA in situ) PMID:27053658; (Pharyngula:Prim-5, RNA in situ) PMID:23665173; 3 more
- gjb8 (gap junction protein beta 8): (Pharyngula:Prim-5, RNA in situ) PMID:35325106; (Pharyngula:Prim-5, RNA in situ) PMID:34397384

Structure: xanthoblast
A non-terminally differentiated cell that originates from the neural crest and differentiates into a xanthophore.
Identifier: ZFA:0005245
Parent terms: is a anatomical entity; is a cell
